dendrite cytoplasm
Danio rerio, Gene Ontology annotations

All of the contents of a dendrite, excluding the surrounding plasma membrane.

Identifier: GO:0032839
Synonyms: dendritic cytoplasm
Parent terms: is a neuron projection cytoplasm; part of dendrite
Aspect: cellular component
Evidence codes: IEA electronic annotation

Genes annotated directly: located in, IEA (4):
kif17, kif5aa, stau2, kif5c
